Influenza A virus (A/camel/Mongolia/1982(H1N1)): curated Gene Ontology annotations
Source: UniProt-GOA
Evidence codes: ISS sequence or structural similarity

host cell cytoplasm (cellular component, GO:0030430)
- PB1 (RNA-directed RNA polymerase catalytic subunit): located in, ISS

host cell mitochondrion (cellular component, GO:0033650)
- PB2 (Polymerase basic protein 2): located in, ISS

host cell nucleus (cellular component, GO:0042025)
- PB1: located in, ISS
- PB2: located in, ISS
